Organism: Homo sapiens
Source: MSigDB 2026.2.Hs, GO biological process

Members (56):
ACACA, ACACB, ACAT1, ACLY, ACSBG1, ACSBG2, ACSF3, ACSL1, ACSL3, ACSL4, ACSL5, ACSL6, ACSS1, ACSS2, BCKDK, CBR4, DIP2A, DLAT, DLD, DLST, ELOVL1, ELOVL2, ELOVL3, ELOVL4, ELOVL5,
ELOVL6, ELOVL7, FASN, GCDH, HACD1, HACD2, HSD17B12, HTD2, MCEE, MLYCD, MMUT, OGDH, PCCA, PDHA1, PDHA2, PDHB, PDHX, PDK1, PDK2, PDK3, PDK4, PDP1, PDPR, PGK1, PPCS,
PPT1, PPT2, SIRT4, SLC27A2, TECR, TPK1

Gene list: GOBP_ACYL_COA_BIOSYNTHETIC_PROCESS
acyl-CoA biosynthetic process
Exact source: GO:0071616
